Organism: Mus musculus
Source: MSigDB 2026.2.Mm, Mammalian Phenotype Ontology

Members (7):
Dpcd, Hras, Kif27, Chd7, Wbp11, Aldh1a3, Tbx22

Set: MP_ABNORMAL_INTERNAL_NARES_MORPHOLOGY
any structural anomaly of the portion of the opening of the nasal cavity into the nasal pharynx
Exact source: MP:0002236
